Organism: Homo sapiens
Source: Harmonizome dataset DisGeNET Gene-Disease Associations
Set type: disease
Association: gene-disease associations curated from genetic association studies
Measurement: genetic association by data aggregation from genome-wide association and other genetic association studies

Genes (59):
AFM AR ARHGEF1 CADM1 CALCA CAT CCL4 CCL4L1 CCL4L2 CCN2 CCND1 CDKN2A CRABP2 CRISP2 CXCL10 CXCL17 CXCR3 DEFB4A DEFB4B ECM1 FLG FSCN1 GATA3 GZMB HLA-B
HSPA4 IL13 IL1A IL1B IL1RN IRF6 KRAS KRT1 KRT17 KRT20 MAL MGMT MIB1 MKI67 MMP9 MMRN1 MS4A1 MT-CO1 MUC2 PCNA PRSS55 PTCH1 PTGS1 RARB RASSF2
RBP2 S100A7 SERPINA1 SMAD3 SOD1 SPZ1 THBS1 TNF TP53

Gene list: Lichen Sclerosus Et Atrophicus
Link: https://www.disgenet.org/browser/0/1/0/C0023652
